Cell type: Circulating tumor cell, Skin, Melanoma
Species: Homo sapiens
Database: CellMarker 2.0
Papers: Circulating Tumor Cells and Early Relapse in Node-positive Melanoma. Clinical cancer research : an official journal of the American Association for 2020 (PMID 32015020)
Tissue: Skin
Condition: Melanoma

Marker genes (1):
- MCAM (melanoma cell adhesion molecule): reported as CD146; experiment (PMID 32015020)
